# melanoma

Organism: Homo sapiens
Source: Harmonizome dataset GWASdb SNP-Disease Associations
Set type: disease
Association: gene-disease associations by manual GWAS curation
Measurement: genetic association by data aggregation from genome-wide association and other genetic association studies

A malignant neoplasm derived from cells that are capable of forming melanin, which may occur in the skin of any part of the body, in the eye, or, rarely, in the mucous membranes of the genitalia, anus, oral cavity, or other sites. It occurs mostly in adults and may originate de novo or from a pigmented nevus or malignant lentigo. Melanomas frequently metastasize widely, and the regional lymph nodes, liver, lungs, and brain are likely to be involved. The incidence of malignant skin melanomas is rising rapidly in all parts of the world. (Stedman, 25th ed; from Rook et al., Textbook of Dermatology, 4th ed, p2445). A malignant, usually aggressive tumor composed of atypical, neoplastic melanocytes. Most often, melanomas arise in the skin (cutaneous melanomas) and include the following histologic subtypes: superficial spreading melanoma, nodular melanoma, acral lentiginous melanoma, and lentigo maligna melanoma. Cutaneous melanomas may arise from acquired or congenital melanocytic or dysplastic nevi. Melanomas may also arise in other anatomic sites including the gastrointestinal system, eye, urinary tract, and reproductive system. Melanomas frequently metastasize to lymph nodes, liver, lungs, and brain. (Experimental Factor Ontology, EFO_0000756)

Genes (5):
- IRF4 (interferon regulatory factor 4)
- MGMT (O-6-methylguanine-DNA methyltransferase)
- PLA2G6 (phospholipase A2 group VI)
- NID1 (nidogen 1)
- MTAP (methylthioadenosine phosphorylase)

Link: http://jjwanglab.org/gwasdb/gwasdb2/gwasdb2/go_trait/DOID:1909
